# liver hyperplasia

Organism: Mus musculus
Source: Mouse Genome Informatics, Mammalian Phenotype annotations of single-gene genotypes

increase in the number of normal cells in normal arrangement in the liver, typically resulting in increased size

Genes whose perturbation gives this phenotype (9):
- Trap1 (TNF receptor-associated protein 1): Trap1<Gt(E150H04)Wrst>/Trap1<Gt(E150H04)Wrst> PMID:25088416
- Fas (Fas cell surface death receptor): Fas<tm1Osa>/Fas<tm1Osa> PMID:7581453
- Spi1 (Spi-1 proto-oncogene): Spi1<tm1.3Dgt>/Spi1<tm1.3Dgt> PMID:15146183; Spi1<tm1Rpd>/Spi1<tm1Rpd> PMID:17588474
- Igf2r (insulin-like growth factor 2 receptor): Igf2r<tm2Arge>/Igf2r<+> PMID:8806828; Igf2r<tm1Arge>/Igf2r<+> PMID:8806828; Igf2r<tm2Arge>/Igf2r<tm2Arge> PMID:8806828; 1 more
- Xylt2 (xylosyltransferase II): Xylt2<tm1Meh>/Xylt2<tm1Meh> PMID:17517600
- Jak1 (Janus kinase 1): Jak1<M1Mhda>/Jak1<+> PMID:23791841
- Col1a1 (collagen, type I, alpha 1): Col1a1<tm1(tetO-Lin28a)Gqda>/Col1a1<+> PMID:20512147
- Ahr (aryl-hydrocarbon receptor): Ahr<tm1Bra>/Ahr<tm1Bra> PMID:8692887
- Trp53 (transformation related protein 53): Trp53<tm1.1Xlu>/Trp53<tm1.1Xlu> PMID:20962274

Identifier: MP:0005141
Synonyms: hepatic hyperplasia; hyperplastic liver
Parent terms: is a enlarged liver
